ureteric
Homo sapiens, Harmonizome dataset GeneRIF Biological Term Annotations

Set type: biological term
Association: gene-biological term associations from literature-supported statements describing functions of genes
Measurement: association by literature curation

Genes (15):
- CRP (C-reactive protein)
- FGFR3 (fibroblast growth factor receptor 3)
- FRAS1 (Fraser extracellular matrix complex subunit 1)
- FREM1 (FRAS1 related extracellular matrix 1)
- FREM2 (FRAS1 related extracellular matrix 2)
- GDNF (glial cell derived neurotrophic factor)
- GREM1 (gremlin 1, DAN family BMP antagonist)
- GRIP1 (glutamate receptor interacting protein 1)
- ITGA8 (integrin subunit alpha 8)
- JAG1 (jagged canonical Notch ligand 1)
- KDR (kinase insert domain receptor)
- RET (ret proto-oncogene)
- SALL1 (spalt like transcription factor 1)
- SPRY2 (sprouty RTK signaling antagonist 2)
- VEGFA (vascular endothelial growth factor A)
